Organism: Rattus norvegicus
Source: miEAA, miRWalk GO mature

microRNAs (6):
- rno-miR-99a-5p
- rno-miR-99b-5p
- rno-miR-100-5p
- rno-miR-383-5p
- rno-miR-223-3p
- rno-miR-30a-3p

microRNA set: GO0006833 water transport
